# WAY-297360

Organism: Homo sapiens
Source: Probes & Drugs

Targets (6):
- AMPC: biochemical pActivity 4.05
- NPC1 (NPC intracellular cholesterol transporter 1): biochemical pActivity 5.95
- RAB9A (RAB9A, member RAS oncogene family): biochemical pActivity 5.85
- RORC (RAR related orphan receptor C): biochemical pActivity 4.93
- SMN1 (survival of motor neuron 1, telomeric): biochemical pActivity 5.05
- TP53 (tumor protein p53): biochemical pActivity 5.55
